Organism: Rattus norvegicus
Source: Alliance of Genome Resources disease annotations
Evidence codes: IEA electronic annotation

Associated genes (1):
- C1qbp (complement C1q binding protein): implicated via orthology, IEA based on C1QBP (Hsa)

Disease: combined oxidative phosphorylation deficiency 33
A combined oxidative phosphorylation deficiency that has material basis in homozygous or compound heterozygous mutation in the C1QBP gene on chromosome 17p13.2.
Identifier: DOID:0111495
Synonyms: C1QBP-related condition; COXPD33
Parent terms: is a autosomal recessive disease; is a combined oxidative phosphorylation deficiency
